# UAUACGA

Organism: Homo sapiens
Source: miEAA, miRBase Seed family mature

microRNAs (1):
- hsa-let-7d-3p
